Srsf2 (serine and arginine-rich splicing factor 2)
Mus musculus, TFLink, small- and large-scale evidence

Targets (3442):
1110004F10Rik, 1700056E22Rik, 2210418O10Rik, 2310033P09Rik, 2410002F23Rik, 3300002I08Rik, 4930447C04Rik, 4930474N05Rik, 4930503B20Rik, 4930516K23Rik, 4930519P11Rik, 4930523C07Rik, 4930579F01Rik, 4930596D02Rik, 4933427D14Rik, 6330409D20Rik, 7530416G11Rik, 9230106D20Rik, 9230112D13Rik, 9430015G10Rik, 9530068E07Rik, A530084C06Rik, A630001G21Rik, A630010A05Rik, A730015C16Rik,
AA474408, Aars1, Aars2, Aarsd1, Aatf, Aatk, Abca1, Abca12, Abca14, Abca16, Abca17, Abca4, Abca5, Abca8a, Abcb6, Abcc2, Abcc5, Abcc8, Abcg4, Abhd10, Abhd12, Abhd14a, Abhd14b, Abhd16a, Abhd3,
Abhd5, Abi1, Ablim2, Abraxas1, Abtb3, Acacb, Acadm, Acadvl, Acan, Acap3, Acbd5, Accsl, Ace, Ackr1, Acly, Acmsd, Aco2, Acot5, Acp2, Acp3, Acrbp, Acsl1, Acsl3, Acsl6, Acsm2,
Actb, Actg1, Actl6a, Actn4, Actr3, Actr5, Actr8, Acvr1c, Ada, Adam23, Adam33, Adam9, Adamts1, Adarb1, Adat1, Adcy1, Adcy10, Adgra1, Adgrg6, Adgrl1, Adgrl2, Adgrv1, Adh6b, Adh7, Adig,
Adipor2, Adk, Adm2, Adora2b, Adprh, Adprhl1, Adprm, Adprs, Adrb3, Adrm1b, Adss2, Aebp2, Afdn, Aff1, Aftph, Agap1, Agbl4, Aggf1, Ago3, Agrp, Ahcyl1, Ahdc1, Ahnak, Aimp1, Aire,
Ak4, Akap1, Akap10, Akap13, Akap7, Akna, Akr1e1, Akt1, Akt2, Aldh2, Alg1, Alg13, Alg2, Alg6, Alg9, Alox8, Alpk1, Alpl, Als2, Alx1, Amdhd2, Amer3, Amigo3, Ammecr1l, Amotl1,
Amotl2, Ampd3, Amz2, Anapc10, Anapc13, Anapc15, Anapc5, Ang, Angpt2, Angpt4, Angptl7, Ank, Ank1, Ank2, Ank3, Ankdd1a, Ankdd1b, Ankle1, Ankle2, Ankra2, Ankrd13d, Ankrd17, Ankrd22, Ankrd24, Ankrd28,
Ankrd34a, Ankrd40, Ankrd44, Anks1b, Ankub1, Ano7, Aoc1l3, Aopep, Aox4, Ap1ar, Ap1g2, Ap1m1, Ap1s1, Ap2b1, Ap3m1, Apaf1, Apbb3, Apc, Apc2, Apeh, Apela, Apex1, Aph1b, Aplp2, Apoa1,
Apoa5, Apobec2, Apobec3, Apoc2, Apol10b, Appl1, Aqp9, Arap1, Arfgap1, Arhgap12, Arhgap26, Arhgap29, Arhgap31, Arhgap32, Arhgap39, Arhgap4, Arhgap40, Arhgap8, Arhgef10, Arhgef10l, Arhgef16, Arhgef2, Arhgef26, Arhgef37, Arhgef4,
Arhgef40, Arid1a, Arid2, Arid3b, Arid4a, Arl4c, Arl5b, Arl6, Arl8a, Armc10, Armc3, Armcx4, Arpc3, Arpc5l, Arsa, Arsk, Art2b, Art3, Art4, Artn, Asah1, Asap1, Asb1, Asb16, Asb7,
Ascc2, Asf1b, Ash1l, Asic5, Asl, Asns, Aspscr1, Aste1, Asz1, Atad5, Ate1, Atf1, Atf2, Atf7, Atf7ip, Atg12, Atg16l2, Atg2a, Atg4b, Atic, Atosb, Atp11a, Atp13a4, Atp1a1, Atp2b1,
Atp2c1, Atp5f1c, Atp5mc1, Atp6v0a1, Atp6v1a, Atp8b2, Atpaf2, Atrx, Atxn10, Atxn2, Auts2, Aven, AW551984, Axdnd1, Azi2, Azin2, B230307C23Rik, B3galt9, B4galnt2, B4galnt3, B4galt2, B4galt6, Bace2, Bach2, Bag6,
Baiap3, Banp, Barhl2, Basp1, Baz1a, Baz2b, BB019430, Bbip1, Bbs9, Bbx, BC034090, BC048507, Bcan, Bcas1, Bcat1, Bckdk, Bcl11a, Bcl11b, Bcl2l12, Bcl2l15, Bcl6b, Bcs1l, Bdh1, Becn1, Best1,
Bglap2, Bhlhe23, Bhmt, Bin2, Birc3, Birc6, Blk, Blmh, Bloc1s4, Blvrb, Bmp6, Bmpr1b, Bmpr2, Bnip3l, Bod1, Bok, Bola1, Bpifa1, Bpifb1, Bpifb2, Brca2, Brd3, Brd4, Brdt, Brf2,
Brinp1, Brinp3, Bsn, Bst1, Bsx, Btbd7, Btg3, Bzw1, C1qtnf12, C1qtnf2, C1rb, C2, C2cd3, C3, C6, Ca10, Ca2, Ca4, Ca9, Cabin1, Cabp5, Cabyr, Cacna1c, Cacna1f, Cacnb4,
Cactin, Cad, Calcb, Cald1, Calm1, Calm2, Calm3, Calml3, Calr, Calr4, Calu, Camsap1, Canx, Capn3, Capn5, Capn8, Caprin1, Capza2, Carmil1, Caskin2, Casp2, Castor2, Catsper2, Catsperg1, Catsperg2,
Cbfa2t2, Cbfb, Cbln3, Cbs, Cbx1, Cbx5, Ccbe1, Ccdc120, Ccdc136, Ccdc17, Ccdc186, Ccdc30, Ccdc34, Ccdc47, Ccdc50, Ccdc59, Ccdc6, Ccdc61, Ccdc74a, Ccdc88a, Ccl11, Ccl2, Ccl8, Ccm2, Ccn1,
Ccna1, Ccnd2, Ccnd3, Ccnh, Ccni, Ccpg1, Cct4, Cd164, Cd164l2, Cd200r1, Cd209d, Cd247, Cd248, Cd274, Cd40, Cd55, Cd82, Cd93, Cdadc1, Cdc123, Cdc14b, Cdc16, Cdc25b, Cdc37, Cdc42bpa,
Cdc42ep4, Cdc5l, Cdh7, Cdhr18, Cdk11b, Cdk12, Cdk17, Cdk2ap1, Cdk4, Cdk5rap2, Cdk6, Cdk9, Cdkl3, Cdkn1a, Cdkn2b, Cdr2l, Cds1, Cds2, Cdt1, Ceacam13, Cebpz, Cela3b, Celf1, Celf2, Celf3,
Cemip, Cenpn, Cenps, Cep135, Cep295, Cep350, Cep41, Cep63, Cep85, Cep89, Cep95, Cept1, Cerk, Cers2, Cers6, Ces2h, Cfap20dc, Cfap44, Cfap45, Cfap46, Cfap61, Cfap69, Cfap74, Cfap91, Cggbp1,
Cgnl1, Chac2, Chchd3, Chchd4, Chchd7, Chd2, Chd3, Chd4, Chd5, Chd7, Chd9, Cherp, Chka, Chl1, Chmp3, Chn1, Chn2, Chpf2, Chrna7, Chrnb2, Chrnd, Chrng, Chst10, Chst12, Chtop,
Cideb, Cidec, Cilk1, Cimap1b, Cimap3, Cinp, Cipc, Cirbp, Cisd2, Cish, Ciz1, Ckap5, Cklf, Clca3a1, Clcc1, Clcn1, Clcn2, Clcn6, Cldn12, Cldn18, Cldn19, Cldnd1, Clec18a, Clec4a2, Clec4b2,
Clec5a, Clic1, Clic4, Clip1, Cln3, Cln5, Clu, Clvs2, Cmah, Cmc2, Cmpk2, Cmtm1, Cmtm2b, Cmtm7, Cndp2, Cnih4, Cnksr1, Cnn3, Cnnm4, Cnot11, Cnot4, Cnr1, Cntn4, Cntrob, Coa7,
Cog1, Cog7, Cog8, Col10a1, Col11a2, Col12a1, Col13a1, Col15a1, Col18a1, Col1a1, Col20a1, Col26a1, Col27a1, Col28a1, Col2a1, Col7a1, Col9a3, Colec12, Colgalt1, Commd5, Cop1, Copa, Cope, Copg1, Cops5,
Cops6, Cops8, Coq4, Coq8a, Coq8b, Coro1b, Coro6, Cotl1, Cox16, Cox19, Cox5b-ps, Cox6b2, Cox6c, Cox7a2l, Coxfa4l3, Cp, Cpa2, Cpa3, Cpa4, Cpeb3, Cpeb4, Cplane1, Cpne8, Cpped1, Cpsf6,
Cpxm2, Cracd, Cracr2a, Cramp1, Creb3l2, Cripto, Crisp4, Crlf3, Crnkl1, Crtc2, Crtc3, Crxos, Cry2, Cryba1, Crybb2, Crybg1, Crygn, Csde1, Cse1l, Csnk1a1, Csnk1d, Cspg4, Cspg5, Cspp1, Csrnp2,
Csrnp3, Ctc1, Ctdspl, Ctdspl2, Cth, Ctla4, Ctnna3, Ctnnb1, Ctnnbl1, Ctrc, Ctsk, Ctu2, Ctxnd1, Cuedc1, Cuedc2, Cul2, Cux1, Cwc27, Cwf19l1, Cwf19l2, Cx3cl1, Cxcl13, Cxcl16, Cxcl17, Cxcr2,
Cxcr6, Cyb561d2, Cylc2, Cym, Cyp1a2, Cyp24a1, Cyp2ab1, Cyp2d34, Cyp2j6, Cyp2w1, Cyp4f16, Cystm1, Cyth1, Cytip, Dab2ip, Dap3, Dapk3, Dars1, Daxx, Dazap2, Dbf4, Dbn1, Dbp, Dbr1, Dcaf10,
Dcaf6, Dcaf8, Dcdc2a, Dcdc2b, Dchs1, Dck, Dclk1, Dclk2, Dctn1, Dctn6, Dcun1d4, Dda1, Ddb1, Ddb2, Ddi2, Ddit4l, Ddr1, Ddx19b, Ddx31, Ddx42, Ddx51, Ddx54, Def6, Defa29, Defb45,
Defb46, Dek, Dennd2a, Dennd2d, Dennd4b, Dennd4c, Depdc1a, Depdc5, Depdc7, Derl1, Desi1, Deup1, Dgcr2, Dgcr6, Dgcr8, Dgkq, Dgkz, Dhrs7b, Dhx15, Dhx16, Dhx32, Dhx37, Dhx9, Diaph1, Dip2a,
Diras1, Disp2, Dixdc1, Dlat, Dlc1, Dlg5, Dlgap1, Dlgap4, Dlgap5, Dlx5, Dlx6, Dmac1, Dmbt1, Dmkn, Dmpk, Dmrtb1, Dmtf1, Dmxl1, Dmxl2, Dnah3, Dnai2, Dnai4, Dnajb11, Dnajb14, Dnajb4,
Dnajb6, Dnajc11, Dnajc13, Dnajc17, Dnajc2, Dnajc24, Dnajc27, Dnajc7, Dnal1, Dnali1, Dnase1, Dnm1, Dnm2, Dnm3, Dnmt1, Dnmt3a, Dnmt3b, Dnpep, Dnttip1, Dnttip2, Dock10, Dock7, Dok2, Dolk, Dolpp1,
Dop1a, Dot1l, Dpf1, Dpf3, Dph3, Dph6, Dpy19l4, Dpysl2, Dpysl5, Dram1, Dram2, Drc11, Drc11l, Drd1, Drg1, Dsg1b, Dst, Dtnb, Dusp1, Dusp14, Dusp16, Dusp4, Dusp7, Dux, Dvl1,
Dydc1, Dym, Dync1h1, Dync1i2, Dync2h1, Dynll2, Dynlt1, Dzip3, E030030I06Rik, E130114P18Rik, E2f3, Eaf2, Ecel1, Echdc2, Edc4, Edil3, Edrf1, Eef1a1, Eef2k, Eeig1, Eepd1, Efcab10, Efcab14, Efcab3, Efcab6,
Egln1, Egr1, Ehd2, Ehd4, Eid1, Eid2, Eif1, Eif2a, Eif4a2, Eif4g1, Eif4g2, Eif5, Eif5a, Eif6, Elapor1, Elapor2, Elavl2, Elf3, Elmo2, Elmod1, Eloa, Elobl, Elovl1, Elp1, Elp2,
Elp6, Emc1, Emc3, Emc9, Emcn, Emilin3, Eml6, Enah, Eng, Eno2, Eno4, Enthd1, Entrep2, Entrep3, Eomes, Ep400, Epb41, Epb41l5, Epg5, Epha2, Epha5, Epha6, Ephb6, Epm2aip1, Epn1,
Eprs1, Eps15, Epx, Eral1, Ercc2, Ercc3, Ercc6l2, Ercc8, Eri2, Eri3, Ermp1, Errfi1, Esr1, Esrp2, Etaa1, Etl4, Etnk2, Etv5, Eva1a, Evi5l, Evl, Ewsr1, Exo1, Exoc1l, Exoc7,
Exosc2, Exosc7, Exosc9, Ext2, Extl2, Eya3, F930015N05Rik, Faap100, Faap20, Fads2b, Fads3, Fahd2a, Faiml, Fam133b, Fam149b, Fam161b, Fam174c, Fam184a, Fam193b, Fam241b, Fam3c, Fam50a, Fam53b, Fam53c, Fam81a,
Fan1, Fanca, Fancc, Fancd2, Farp2, Farsa, Fastk, Fastkd1, Fastkd2, Fat1, Fbh1, Fblim1, Fbn2, Fbxl12, Fbxl20, Fbxl3, Fbxl5, Fbxo24, Fbxo30, Fbxo36, Fbxo43, Fbxo9, Fbxw17, Fbxw19, Fbxw21,
Fbxw4, Fcho1, Fchsd1, Fchsd2, Fcrl5, Fcsk, Fdx2, Fer, Fer1l6, Fermt2, Fetub, Ffar2, Fgf4, Fgf9, Fgfr1, Fggy, Fgl2, Fhl2, Fibcd1, Ficd, Filip1, Fis1, Fkbp6, Fkbp8, Fkbpl,
Fktn, Flrt2, Flrt3, Flvcr1, Flvcr2, Fmnl3, Fmo1, Fmr1, Fnbp1, Fndc11, Focad, Folr1, Folr2, Fos, Fosb, Foxb2, Foxd1, Foxk1, Foxk2, Foxn2, Foxn4, Foxp1, Foxp4, Fra10ac1, Frat2,
Frem1, Frk, Frmd4b, Frmpd1, Frmpd4, Fry, Fryl, Fscn1, Fsd1, Fsd1l, Fstl1, Fstl3, Fstl4, Fstl5, Ftmt, Ftsj3, Fubp1, Fut1, Fxyd5, Fyb1, Fyco1, Fyn, Fzd1, Fzd3, Fzd4,
G2e3, Gaa, Gabarapl1, Gabbr1, Gabra6, Gabrb1, Gabrb2, Gabrg3, Gad2, Gadd45a, Gak, Galnt11, Galnt13, Galp, Galr1, Galr2, Gan, Ganc, Gapvd1, Gas2, Gas2l1, Gas2l3, Gatb, Gbf1, Gbp11,
Gbp8, Gcc1, Gcc2, Gcg, Gchfr, Gclm, Gcn1, Gcnt2, Gcsh, Gemin7, Gemin8, Get1, Gfm1, Gfra3, Gfra4, Ggact, Ggct, Ggcx, Ggnbp1, Ggt7, Ggta1, Ghr, Gigyf2, Gins4, Gja4,
Gjb6, Glcci1, Glce, Glis2, Glmn, Glod4, Glrx3, Gls, Gls2, Glt28d2, Gltp, Glud1, Glul, Gm10160, Gm10300, Gm10382, Gm10563, Gm10577, Gm10715, Gm10717, Gm10719, Gm10720, Gm10722, Gm10775, Gm10800,
Gm11020, Gm11168, Gm11232, Gm12185, Gm12258, Gm13274, Gm14401, Gm14443, Gm14548, Gm16503, Gm17409, Gm20441, Gm20509, Gm20547, Gm20661, Gm20671, Gm20721, Gm21028, Gm21083, Gm21411, Gm21738, Gm21981, Gm21983, Gm21985, Gm266,
Gm26741, Gm26920, Gm28047, Gm28051, Gm29609, Gm37240, Gm42669, Gm42688, Gm43552, Gm43720, Gm49486, Gm49948, Gm525, Gm5431, Gm5468, Gm6760, Gm6871, Gm9817, Gmcl1, Gmds, Gmeb1, Gmfb, Gmfg, Gmip, Gmppa,
Gnao1, Gnas, Gnat2, Gnb1, Gne, Gng10, Gng2, Gng5, Gnl3, Golga1, Golgb1, Gon7, Gp1bb, Gpat2, Gpat3, Gpc2, Gphr, Gpm6a, Gpn3, Gpr107, Gpr143, Gpr149, Gpr150, Gpr151, Gpr180,
Gpr19, Gpr83, Gprc5a, Gprc5c, Gprin3, Gps1, Gpsm1, Gpsm2, Gramd1c, Grb10, Grb2, Greb1l, Grem1, Grem2, Gria1, Gria3, Gria4, Grin1, Grin2a, Grk3, Gse1, Gsn, Gsta2, Gstt3, Gtf2a1l,
Gtf2b, Gtf2h1, Gtf2h2, Gtf2i, Gtf2ird2, Gtf3a, Gtf3c2, Gtpbp3, Gucd1, Guf1, Gzmg, H2-DMa, H2-M1, H2-M10.2, H2-Q2, H2-Q7, H2ac1, H2ac11, H2ac13, H2ac18, H2ac20, H2ac22, H2ac23, H2ac4, H2ac6,
H2ac7, H2ac8, H2ax, H2az1, H2bc1, H2bc18, H2bc21, H2bc22, H2bc7, H3-3a, H4c1, H60b, Hace1, Hacl1, Hadha, Hadhb, Hagh, Haghl, Haus2, Haus5, Hbp1, Hc, Hdc, Hectd1, Hectd4,
Heg1, Hells, Helq, Helz, Hemgn, Hemk1, Hemk2, Hepacam2, Herc1, Herc4, Herpud2, Hgf, Hhipl1, Hif1a, Hip1, Hipk1, Hipk2, Hist1h2ap, Hk1, Hlf, Hmcn1, Hmgcr, Hmgcs2, Hmox1, Hmx3,
Hnf1a, Hnf4a, Hnmt, Hnrnpa2b1, Hnrnpab, Hnrnpf, Hnrnpk, Hnrnpl, Hnrnpu, Homer1, Homer3, Hook1, Hook3, Hoxa9, Hoxb8, Hoxd12, Hp1bp3, Hps4, Hps5, Hpse2, Hs2st1, Hsd11b1, Hsd17b11, Hsd17b8, Hsp90aa1,
Hsp90ab1, Hspa12b, Hspa14, Hspa1b, Hspa5, Hspa8, Hspa9, Hsph1, Htatsf1, Htr1a, Htr1d, Htr1f, Htr4, Htra1, Hunk, Huwe1, Hvcn1, Hycc2, Hyi, Iapp, Iba57, Ibtk, Ica1l, Id3, Idi1,
Idnk, Idua, Ier5l, Iffo2, Ifih1, Ifitm7, Ifnar1, Ifnk, Ifnz, Ift122, Ift140, Ift172, Ift52, Ift57, Ift80, Ift81, Iftap, Igf2bp3, Igfbp2, Ighv1-31, Ighv5-15, Igsf5, Igsf8, Ik, Ikbip,
Ikbke, Ikzf2, Il10ra, Il17rc, Il17re, Il1rap, Il24, Il25, Il2ra, Il3ra, Il4i1, Il4ra, Il6ra, Ilf2, Ilkap, Immp1l, Impa2, Impdh1, Ing1, Ing4, Insrr, Ints1, Ints2, Ints8, Intu,
Invs, Ip6k1, Ip6k2, Ipmk, Ipo8, Ipo9, Iqcb1, Iqck, Iqgap1, Irak2, Irf2bp1, Irf2bp2, Irf3, Irf7, Irf8, Irgq, Irs2, Irx6, Isg15, Isg20, Isl1, Isoc2b, Itga6, Itga9, Itgad,
Itgam, Itgb3, Itgb4, Itgb6, Itih3, Itpa, Itpkc, Itpr2, Itprid2, Itsn1, Ivd, Jade1, Jade3, Jak1, Jakmip2, Jcad, Jhy, Jmjd1c, Jph3, Jpt2, Jund, Kalrn, Kansl1, Kansl3, Kash5,
Kat2b, Kat6a, Kat7, Katnal1, Kbtbd2, Kbtbd7, Kcnh1, Kcnh2, Kcnh7, Kcnip2, Kcnj13, Kcnj8, Kcnk2, Kcnk3, Kcnmb1, Kcnn3, Kcns1, Kctd12, Kctd18, Kctd3, Kdelr1, Kdm1a, Kdm2b, Kdm4c, Kdm5a,
Kdm5c, Kdm7a, Khdc3, Khdc4, Khdrbs1, Khk, Khnyn, Kiaa0100, Kif11, Kif13b, Kif14, Kif17, Kif28, Kif5c, Kif6, Kifap3, Kifbp, Kin, Kirrel3, Kit, Klc2, Klc4, Klf13, Klf3, Klf7,
Klhdc10, Klhdc4, Klhdc8b, Klhl15, Klhl17, Klhl18, Klk13, Klrb1a, Klrb1f, Klrd1, Kmt2a, Kmt5a, Kmt5c, Kng1, Knop1, Knstrn, Kntc1, Kpna4, Kpna7, Krabd3, Kremen1, Krt18, Krt32, Krt33a, Krt5,
Krt6a, Krt7, Krt73, Krt78, Krt81, Krt90, Krtap10-31, Krtap10-34, Krtap12-22, Krtap14, Krtap2-20, Krtap28-13, Krtap31-1, Krtap4-2, Ksr1, Ky, Kyat3, L3mbtl1, L3mbtl2, Lamtor3, Large1, Larp4, Larp7, Lars2, Lasp1,
Lat2, Lats1, Lbh, Lbhd1, Lbhd2, Lca5, Lca5l, Lce1j, Lce3d, Lck, Lcmt2, Lcn2, Lcn5, Lcor, Ldaf1, Ldah, Ldb1, Lefty2, Leng8, Lepr, Lhfpl2, Lhx2, Lhx4, Lig3, Limk1,
Lipe, Lipo3, Lipt1, Lipt2, Litaf, Litafd, Lkaaear1, Llgl1, Llgl2, Lman1, Lmbr1l, Lmln, Lmnb2, Lmo2, Lmo4, Lmod2, Lmtk3, Lnpk, Lonp2, Lonrf2, Loricrin, Loxhd1, Lpin2, Lrat, Lrba,
Lrch1, Lrch4, Lrif1, Lrig3, Lrp6, Lrpap1, Lrpprc, Lrrc2, Lrrc24, Lrrc36, Lrrc39, Lrrc41, Lrrc47, Lrrc49, Lrrc51, Lrrc57, Lrrc74a, Lrrc8d, Lrsam1, Lrtm2, Lsm14a, Lsm2, Lsp1, Lta4h, LTO1,
Luc7l2, Ly6g5c, Ly6g6d, Ly6i, Ly6k, Ly75, Ly96, Lyar, Lypd6, Lypla1, Lyrm1, Lyrm4, Lyset, Lyve1, M6pr, Mafk, Mageb3, Maged2, Magi2, Magi3, Mal, Mal2, Mamstr, Man1a2, Man1b1,
Man2c1, Maneal, Manf, Mansc1, Map1a, Map2, Map2k1, Map2k2, Map2k4, Map3k10, Map3k12, Map3k5, Map3k8, Map4, Map4k2, Map7d1, Mapda, Mapk14, Mapk4, Mapk8ip2, Mapkapk5, Mapt, Marchf2, Marchf7, Marchf8,
Marcksl1, Mas1, Mast2, Mast4, Matk, Matr3, Mau2, Mavs, Mbd5, Mblac1, Mbnl1, Mbtps2, Mcc, Mcee, Mcf2l, Mcm10, Mcpt9, Mcu, Mcub, Mcur1, Mdga1, Mdm4, Mdn1, Me1, Med13l,
Med14, Med15, Med22, Med24, Med27, Med28, Med31, Med4, Medag, Meig1, Meis1, Meis2, Mest, Metap2, Mettl21a, Mettl25, Mettl26, Mettl9, Mff, Mfn1, Mfng, Mfsd6, Mgat4f, Mgp, Mgst3,
Mia, Mia2, Mia3, Mib2, Micu1, Mid1, Mien1, Mier1, Mier3, Miga1, Mill1, Mindy1, Mindy3, Minpp1, Mitd1, Mkln1, Mknk1, Mks1, Mkx, Mlf1, Mlh1, Mlkl, Mllt10, Mlph, Mmp15,
Mms22l, Mnmip1, Morc2a, Morn1, Morn3, Morn4, Mospd1, Mpc1, Mpc2, Mphosph10, Mpi, Mpp3, Mpv17, Mpv17l, Mpv17l2, Mpzl1, Mrc1, Mre11a, Mrgpra9, Mrm3, Mrnip, Mroh3, Mrpl13, Mrpl17, Mrpl2,
Mrpl21, Mrpl30, Mrpl34, Mrpl39, Mrpl43, Mrpl48, Mrpl51, Mrpl57, Mrps10, Mrps12, Mrps14, Mrps2, Mrtfa, Mrtfb, Mrto4, Ms4a4b, Msh4, Msl1, Msto1, Mt-Cyb, Mta3, Mtbp, Mtcl1, Mtco2, Mtdh,
Mtfr2, Mtg1, Mthfr, Mtln, Mtmr11, Mtmr14, Mtmr2, Mtmr4, Mtmr7, Mtnap1, Mtnd1, Mtnd2, Mtnd5, Mtnd6, Mto1, Mtr, Mtrf1, Mtss1, Mttp, Mtus1, Mtx3, Muc2, Mvp, Mycbp, Myh10,
Myh3, Myh6, Myh7b, Myh8, Myl12b, Myl3, Mylip, Myo10, Myo18a, Myo5a, Myo9a, Myom2, Mypn, Myzap, N4bp2, Naa12, Naa15, Naa16, Naa35, Naa50, Naa60, Nabp1, Nae1, Nanos2, Nap1l1,
Nars1, Nasp, Nat8f2, Nav1, Nav2, Naxe, Nbea, Nbr1, Ncam1, Ncapd2, Ncbp2, Ncbp2as2, Nckap5, Nckipsd, Ndc1, Nde1, Ndel1, Ndrg1, Ndrg3, Ndst3, Ndufa13, Ndufa7, Ndufaf8, Ndufb10, Ndufb3,
Ndufc2, Ndufs5, Ndufv2, Ndufv3, Neb, Nebl, Necab1, Nek4, Nepn, Neu1, Neu2, Nexn, Nfia, Nfkb1, Nfxl1, Nfya, Nfyb, Ngf, Nherf2, Niban1, Nicn1, Nif3l1, Nip7, Nipal3, Nipsnap3b,
Nisch, Nktr, Nkx2-1, Nlgn2, Nlk, Nlrp4a, Nlrp9b, Nlrp9c, Nme2, Nme6, Nme9, Nmrk1, Nmur2, Noct, Nomo1, Nono, Nop10, Nop56, Notch4, Npepps, Npffr2, Npl, Npr2, Nprl2, Nprl3,
Nps, Nptn, Npw, Nqo2, Nr1h3, Nr2f1, Nr4a2, Nr5a2, Nradd, Nrarp, Nras, Nrbp1, Nrip1, Nrn1, Nrxn2, Nsd2, Nsd3, Nsf, Nsfl1c, Nsg1, Nsmce1, Nsun2, Nsun4, Nsun5, Nsun6,
Nt5c2, Nt5dc1, Nt5dc3, Nt5el, Ntn1, Ntn3, Ntpcr, Nucks1, Nudt12, Nudt19, Nudt9, Nuf2, Nufip2, Numbl, Nup153, Nup155, Nup205, Nup214, Nup35, Nup42, Nup43, Nup50, Nup85, Nup88, Nvl,
Nwd1, Nxn, Nxpe5, Oc90, Odr4, Ogdh, Ogfod2, Ogfr, Ogg1, Oprm1, Optn, Or10a3b, Or10a3n, Or10ak12, Or10ak16, Or10g1, Or12e10, Or12k5, Or13p10, Or14j9, Or1i2, Or2o1, Or2t47, Or2y6, Or4d2,
Or51a42, Or51f1d, Or51l1, Or51p1, Or52l1, Or5al1, Or5an9, Or5b108, Or5bw2, Or5m3, Or5m9, Or5t16, Or5v1, Or6aa1, Or6c1, Or6s1, Or6x1, Or7a39, Or8b36, Or8b49, Or8d1, Or9k2, Orc1, Orc3, Orc5,
Orc6, Ormdl2, Osbpl10, Osbpl3, Osbpl7, Osbpl8, Osbpl9, Oscp1, Osgep, Ostf1, Otogl, Otos, Otub1, Otud6a, Ovgp1, Oxct1, Oxnad1, P2ry14, P3h1, Pabpc1, Pabpn1, Pacc1, Pacsin3, Pafah1b1, Pafah1b2,
Pag1, Paip2, Paip2b, Pak2, Pak5, Pakap, Palld, Pam, Pam16, Pan3, Pank2, Papola, Papss1, Paqr5, Pard3, Park7, Parl, Parp10, Parp11, Parp12, Parp2, Parp4, Parp6, Patj, Pax1,
Pax5, Pax8, Paxip1, Pbk, Pbrm1, Pbx3, Pbx4, Pcbd2, Pcbp2, Pcbp4, Pcca, Pcdh10, Pcdh15, Pcdh18, Pcdh9, Pcdha11, Pcdhac1, Pcdhb8, Pcdhgb2, Pcdhgc4, Pcgf5, Pcif1, Pclo, Pcm1, Pcmt1,
Pcna, Pcnp, Pcnx3, Pcp2, Pcp4l1, Pcyox1, Pdcd6, Pdcd6ip, Pde3b, Pde4a, Pde4d, Pde6g, Pde7a, Pdgfa, Pdgfra, Pdia3, Pdilt, Pdlim5, Pdpk1, Pds5a, Pdss2, Pdzd4, Pdzk1, Pear1, Pebp4,
Pecr, Pex12, Pex7, Pfdn5, Pfkfb4, Pfkm, Pgam1, Pgap1, Pgap2, Pgls, Pgm1, Pgm2, Pgm3, Pgp, Pgpep1, Pgs1, Phactr1, Phactr3, Phc2, Phf20, Phf23, Phgdh, Phlda1, Phlda3, Phldb1,
Phtf1, Phtf2, Phyhd1, Pi4k2b, Pi4ka, Pick1, Pidd1, Piezo1, Pif1, Pigk, Pign, Pigo, Pigq, Pigs, Pigz, Pik3ca, Pik3cd, Pik3cg, Pik3r3, Pitpnb, Pitpnm1, Pitpnm2, Piwil2, Piwil4, Pkd1l1,
Pkd2l2, Pkdrej, Pkib, Pkm, Pkn1, Pkn3, Pla1a, Pla2g12b, Plac1, Plb1, Plcb4, Plcd3, Plch2, Plekha1, Plekha4, Plekha7, Plekhb1, Plekhf1, Plekhg1, Plekhm2, Plekho1, Plgrkt, Plin2, Plk4, Plk5,
Plod1, Plp2, Plpp2, Plpp5, Plppr5, Pls1, Plscr1, Plxna3, Plxnb1, Plxnb2, Plxnc1, Pm20d1, Pmf1, Pmp22, Pnisr, Pnpla1, Pnpla3, Pnpla8, Pnrc2, Poc1a, Podn, Pold1, Pold3, Poldip3, Pole,
Polg, Polg2, Poln, Polq, Polr1c, Polr2i, Polr3a, Polr3d, Polr3g, Polrmt, Pomt1, Pon1, Pon2, Pop1, Popdc2, Ppa2, Ppargc1a, Ppcs, Ppfia4, Ppig, Ppil2, Ppm1e, Ppm1h, Ppme1, Ppp1cb,
Ppp1r11, Ppp1r12c, Ppp1r14bl, Ppp1r14c, Ppp1r16b, Ppp1r18, Ppp1r36dn, Ppp1r3b, Ppp1r8, Ppp1r9a, Ppp2ca, Ppp2r1b, Ppp2r2b, Ppp2r2c, Ppp2r3d, Ppp4c, Ppp4r4, Pptc7, Praf2, Pramel6, Prc1, Prdm10, Prdm15, Prdm5, Prdm8,
Prdx6, Prelid1, Prex1, Prex2, Prickle4, Prkacb, Prkar1b, Prkcd, Prkci, Prkcq, Prkcsh, Prl3a1, Prl6a1, Prlr, Prmt2, Prmt7, Prn, Prnp, Proca1, Prodh, Prom1, Prox2, Prpf38a, Prpf39, Prpf4,
Prpf40b, Prpf8, Prr5l, Prrc2c, Prss29, Prss32, Prss44, Prss46, Prss47, Prtn3, Prune1, Psd4, Psen2, Psip1, Psma5, Psma8, Psmb10, Psmc2, Psmc5, Psmd1, Psmd4, Psme4, Psmg4, Pspc1, Psrc1,
Pstk, Pstpip1, Ptbp1, Ptbp2, Ptcd2, Ptch1, Ptch2, Ptgfr, Pth1r, Ptk2b, Ptp4a2, Ptpn12, Ptpn13, Ptpn20, Ptpn22, Ptpn3, Ptpn5, Ptpn9, Ptpru, Pvalb, Pvr, Pxmp2, Pycard, Pygo2, Qdpr,
Qrsl1, Qtrt2, R3hdm1, R3hdm2, Rab11a, Rab11fip1, Rab11fip5, Rab13, Rab14, Rab15, Rab18, Rab23, Rab28, Rab33b, Rab38, Rab39a, Rab3d, Rab3gap2, Rab3ip, Rab40c, Rab43, Rab5c, Rab6a, Rab7b, Rab9b,
Rabgap1, Rabggtb, Rabl6, Racgap1, Rack1, Rad54l2, Raet1e, Raf1, Rala, Ralb, Ralgapa2, Ralgds, Raly, Ranbp10, Ranbp3l, Ranbp6, Rap1b, Rap1gap2, Rap1gds1, Rapgef2, Rapgef6, Rasal2, Rasd1, Rasl11a, Rassf2,
Raver2, Rbbp4, Rbbp6, Rbbp9, Rbm15, Rbm28, Rbm3, Rbm33, Rbm38, Rbm42, Rbm43, Rbm48, Rbm4b, Rbm5, Rbms3, Rbmx, Rbp2, Rbpj, Rbpjl, Rbpms, Rcan2, Rcc1, Rcn1, Rdh10, Rdh5,
Reck, Recql, Relch, Reln, Rem2, Repin1, Rer1, Rerg, Resf1, Rexo4, Rfc4, Rffl, Rfk, Rfx3, Rfx7, Rgl2, Rgmb, Rgs10, Rgs12, Rgs13, Rgs16, Rhbdd2, Rhbdl1, Rhbdl3, Rhot1,
Ric1, Rida, Rin1, Rint1, Riok3, Rit2, Rita1, Rlf, Rmc1, Rmdn3, Rnase4, Rnaseh2b, Rnf10, Rnf123, Rnf13, Rnf141, Rnf144a, Rnf144b, Rnf145, Rnf149, Rnf166, Rnf170, Rnf19b, Rnf2, Rnf20,
Rnf213, Rnf216, Rnf220, Rnf222, Rnf225, Rnf24, Rnf25, Rnf26, Rnf31, Rnf32, Rnf34, Rnf38, Rnf4, Rnf44, Rngtt, Rnmt, Rnpep, Rnps1, Robo3, Robo4, Rogdi, Rora, Rpain, Rpap2, Rpap3,
Rpe, Rpf1, Rpia, Rpl13a, Rpl26, Rpl27, Rpl36a, Rpl7a, Rpl8, Rplp0, Rpn1, Rpn2, Rps10, Rps18, Rps19, Rps20, Rps25, Rps27, Rps28, Rps6ka1, Rps6ka2, Rps6ka3, Rps6kb1, Rrbp1, Rrm2,
Rrp36, Rsph3b, Rsph9, Rsrc1, Rtbdn, Rtcb, Rtf1, Rtf2, Rtkn, Rtn4ip1, Rusc2, Rusf1, Rxfp2, Rxrb, Sack1g, Safb, Samd4, Samd8, Sar1a, Sarnp, Sars2, Sart3, Sass6, Sat2, Saxo4,
Saysd1, Sbf1, Sbf2, Sbno1, Sbspon, Scap, Scd3, Scfd2, Scg2, Scly, Scmh1, Scml4, Scn2a, Scn5a, Scnn1g, Scp2, Scrib, Scrn2, Scube2, Scyl3, Sdc4, Sdcbp, Sdhb, Sdhd, Sdk1,
Sdr39u1, Sec11a, Sec16a, Sec23b, Sec24a, Sec24d, Sec31a, Sec61a1, Sec61a2, Sec61b, Sec61g, Sec63, Selenbp1, Selenof, Selenon, Selenot, Selp, Selplg, Sema3f, Sema3g, Sema4d, Sema4g, Sema6d, Sema7a, Senp6,
Septin4, Septin9, Serbp1, Serhl, Serpina1f, Serpina7, Serpine3, Serpinf2, Serpinh1, Sertad1, Sertad2, Setd2, Setd5, Sez6, Sfi1, Sfrp1, Sfswap, Sft2d1, Sgf29, Sgip1, Sgk3, Sgms1, Sgpl1, Sgpp1, Sh2d3c,
Sh2d4a, Sh3bgr, Sh3gl2, Sh3rf2, Shank3, Sharpin, Shc1, Shc4, Shcbp1l, She, Shisa3, Shmt1, Shoc2, Shox2, Shprh, Shroom3, Siah2, Sidt2, Siglecl2, Sin3b, Sirpa, Sirt1, Sirt5, Sirt7, Ska3,
Skap1, Skida1, Skil, Sla, Slain2, Slamf1, Slbp, Slc12a4, Slc12a5, Slc12a6, Slc12a8, Slc13a3, Slc15a2, Slc15a3, Slc15a4, Slc16a8, Slc17a8, Slc17a9, Slc1a3, Slc1a5, Slc1a7, Slc23a1, Slc23a2, Slc25a12, Slc25a14,
Slc25a16, Slc25a22, Slc25a25, Slc25a26, Slc25a3, Slc25a36, Slc25a39, Slc25a4, Slc25a40, Slc25a42, Slc25a43, Slc27a2, Slc28a1, Slc28a3, Slc2a1, Slc2a12, Slc2a5, Slc30a10, Slc31a2, Slc33a1, Slc35a1, Slc35a4, Slc35f4, Slc37a2, Slc38a1,
Slc38a11, Slc38a4, Slc38a6, Slc41a2, Slc43a1, Slc44a4, Slc45a1, Slc4a10, Slc4a11, Slc4a8, Slc4a9, Slc50a1, Slc5a11, Slc5a3, Slc5a6, Slc6a12, Slc6a14, Slc6a19, Slc6a20a, Slc6a20b, Slc6a5, Slc71a2, Slc72a1, Slc75a1, Slc7a10,
Slc7a12, Slc7a15, Slc7a6os, Slc9a1, Slc9b1, Slc9b2, Slco2b1, Slco3a1, Slfnl1, Slk, Slx4, Slx4ip, Smad4, Smap1, Smap2, Smarca5, Smarcal1, Smarcc1, Smarcc2, Smc2, Smc4, Smchd1, Smg5, Smim14, Smim22,
Smim30, Smim33, Smim7, Smn1, Smox, Smpd4, Smpdl3a, Smug1, Smurf2, Snap47, Snap91, Snapc4, Snip1, Snrnp35, Snrpb2, Snrpd3, Snrpg, Snx1, Snx15, Snx25, Snx3, Snx30, Soat1, Socs7, Sod2,
Son, Sorbs2, Sorcs2, Sp100, Sp3, Spaca1, Spaca6, Spag1, Spag11, Sparc, Spata1, Spata17, Spata31d1c, Spata31e2, Spata32, Spata33, Spata6l, Spata7, Spdl1, Spdya, Specc1l, Speer2, Spef1, Speg, Spg21,
Spg7, Spink10, Spink4, Spint1, Spire1, Spmip11, Spmip7, Spocd1, Spock3, Spp2, Sprr5, Spsb1, Sptan1, Sptbn1, Sptlc2, Sptssa, Sqor, Sra1, Srd5a3, Srebf2, Srgap1, Srgap2, Srgap3, Sri, Srm,
Srp19, Srpra, Srrm2, Srrm4, Srsf1, Srsf3, Srsf7, Ssb, Ssbp1, Ssbp3, Ssc4d, Ssh3, Ssmem1, Ssr3, Ssrp1, Sst, Ssu72, St13, St3gal3, St6galnac3, St7l, St8sia1, Stab2, Stag1, Stag2,
Stag3, Stard3, Stard7, Stat3, Steap4, Stfa3, Stk16, Stk3, Stk31, Stk36, Stk39, Stk40, Stmn1, Stmn2, Stra6, Strada, Strn3, Stum, Stx18, Stx4a, Stx5a, Stxbp2, Stxbp3, Stxbp5l, Styx,
Sub1, Suds3, Sugt1, Sulf1, Sulf2, Sult1b1, Sult3a2, Sult6b1, Sumf2, Sun1, Sun2, Supt20, Supt3, Supt7l, Supv3l1, Suv39h2, Sv2c, Svil, Svs6, Swt1, Sycn, Syde2, Syna, Syndig1l, Syne2,
Synj2, Synpo, Synpr, Synrg, Syp, Sys1, Syt17, Szrd1, Taar7e, Tab2, Tacc1, Tacc3, Taf11, Taf13, Taf4, Taf4b, Taf5l, Taf6l, Taf7l2, Taf8, Tamm41, Tango2, Taok1, Tapt1, Tars2,
Tas1r2, Tatdn1, Tatdn2, Tatdn3, Tax1bp1, Tbc1d10c, Tbc1d13, Tbc1d19, Tbc1d23, Tbc1d24, Tbc1d32, Tbc1d9b, Tbce, Tbcel, Tbck, Tbl1xr1, Tbl2, Tbl3, Tbx15, Tbx22, Tbx6, Tcea2, Tcf12, Tcf25, Tcf3,
Tcf4, Tcf7l2, Tcirg1, Tcl1b1, Tcl1b2, Tcte2, Tctn1, Tdg, Tdo2, Tdrd9, Tdrp, Tead2, Tec, Tecpr2, Teddm2, Tek, Tenm3, Tent2, Tepsin, Terb1, Terf1, Tet2, Tex19.2, Tex2, Tex261,
Tex46, Tfb2m, Tfdp2, Tfeb, Tfec, Tff3, Tfpi, Tg, Tgfb2, Tgfbr1, Tgm4, Thap12, Thap4, Thbs2, Thg1l, Thpo, Thrap3, Thrb, Thsd1, Thsd7a, Tial1, Tiam1, Ticrr, Timd4, Timeless,
Timm17a, Timm21, Timm22, Timm44, Timm50, Timp1, Tiparp, Tirap, Tm2d2, Tm2d3, Tm6sf1, Tm9sf1, Tmbim6, Tmbim7, Tmc4, Tmc5, Tmcc1, Tmcc3, Tmco1, Tmed2, Tmem100, Tmem101, Tmem108, Tmem116, Tmem120b,
Tmem121, Tmem131, Tmem132c, Tmem163, Tmem170b, Tmem179b, Tmem18, Tmem185a, Tmem205, Tmem209, Tmem216, Tmem229b, Tmem243, Tmem270, Tmem35b, Tmem39a, Tmem41b, Tmem43, Tmem44, Tmem45a, Tmem50b, Tmem62, Tmem63a, Tmem79, Tmem82,
Tmem87a, Tmem87b, Tmem8b, Tmem9, Tmem94, Tmod1, Tmsb10, Tmx3, Tnc, Tnf, Tnfaip1, Tnfrsf14, Tnfrsf1b, Tnfrsf8, Tnfsf18, Tnpo3, Tns1, Togaram2, Tomm70a, Tomt, Top1, Top1mt, Top2b, Top3b, Topaz1,
Topbp1, Tor1b, Tor2a, Tpbgl, Tpd52l2, Tpi1, Tpm3, Tpp2, Tppp2, Tpr, Tprn, Tpst1, Tpst2, Tpte, Tpx2, Trabd, Traf1, Traf3ip3, Traj13, Trap1, Trappc2b, Trav12-3, Trav5-1, Trav6-1, Trav8d-1,
Trbc2, Trbv13-2, Trbv23, Treml4, Triap1, Trim15, Trim2, Trim24, Trim26, Trim46, Trim60, Trim63, Trim9, Triml2, Trip12, Trmo, Trmt10a, Trmt13, Trp53bp1, Trp53i13, Trp53rkb, Trpc4ap, Trpm2, Trpm8, Trps1,
Trrap, Trub2, Tsacc, Tsc1, Tsc22d4, Tsfm, Tsg101, Tshz2, Tsku, Tsnaxip1, Tspan18, Tspoap1, Tsr1, Tssk1b, Tssk6, Tsx, Ttc22, Ttc39d, Ttc7, Ttl, Ttll10, Ttll4, Ttll5, Ttn, Ttpal,
Ttyh2, Tubb2b, Tubb6, Tubg2, Tubgcp6, Tufm, Tut4, Twf1, Txn1, Txndc11, Txnip, Txnl4a, U2surp, Uap1l1, Uba52, Uba7, Ubap2, Ubap2l, Ubc, Ube2d2b, Ube2g2, Ube2j2, Ube2m, Ube2n, Ube2r2,
Ube2t, Ube2w, Ube3a, Ube3c, Ube4a, Ubl5, Ubn2, Ubqln1, Ubqln2, Ubr1, Ubr4, Ubr5, Ubtd1, Uckl1, Ucma, Ugdh, Uggt2, Ugp2, Ugt1a6a, Uhmk1, Ulk2, Ulk3, Ulk4, Unc119b, Unc45a,
Unc5b, Unc5cl, Unc80, Unkl, Upk1b, Upp1, Upp2, Uqcc1, Uqcr10, Uqcrb, Use1, Usf3, Usp11, Usp14, Usp19, Usp2, Usp20, Usp3, Usp33, Usp34, Usp37, Usp40, Usp53, Usp54, Uspl1,
Utp14b, Utp25, Utp3, Utp4, Uxs1, Vamp2, Vangl1, Vars2, Vav1, Vax2, Vcf1, Vegfa, Vgll4, Vim, Vipas39, Vipr1, Vmn1r172, Vmn1r31, Vmn1r53, Vmn1r61, Vmn2r22, Vmn2r65, Vps13d, Vps26c, Vps50,
Vps53, Vps54, Vps72, Vrk2, Vrtn, Vsig10l, Vsig2, Vstm2b, Vwa3a, Vwa3b, Vwc2l, Wap, Was, Washc4, Washc5, Wasl, Wbp1l, Wdfy2, Wdfy3, Wdr11, Wdr17, Wdr27, Wdr36, Wdr37, Wdr45b,
Wdr48, Wdr82, Wdr90, Wdsub1, Wfdc3, Wfikkn1, Whrn, Wif1, Wipf1, Wipi2, Wiz, Wnk1, Wsb1, Wwtr1, Xkr6, Xpa, Xpnpep3, Xpo6, Xpr1, Xrcc2, Xrcc6, Xrn2, Xylt1, Yap1, Ybx1,
Yeats2, Yipf3, Yjefn3, Ylpm1, Ythdc1, Ythdf1, Ywhah, Ywhaq, Ywhaz, Yy1, Yy2, Zbtb18, Zbtb21, Zbtb26, Zbtb32, Zbtb35, Zbtb43, Zbtb45, Zbtb49, Zbtb5, Zbtb6, Zbtb7c, Zbtb8os, Zc2hc1b, Zc3h11d,
Zc3h18, Zc3h3, Zc3h6, Zc3h7a, Zc3h7b, Zc3hav1, Zcchc2, Zcchc24, Zcchc8, Zdhhc11, Zdhhc13, Zdhhc18, Zdhhc2, Zdhhc3, Zdhhc4, Zdhhc7, Zer1, Zfas1, Zfhx3, Zfp1003, Zfp1006, Zfp113, Zfp14, Zfp141, Zfp142,
Zfp146, Zfp160, Zfp217, Zfp219, Zfp280d, Zfp286, Zfp292, Zfp3, Zfp300, Zfp318, Zfp322a, Zfp36l1, Zfp36l2, Zfp385a, Zfp418, Zfp423, Zfp462, Zfp488, Zfp512, Zfp513, Zfp532, Zfp536, Zfp54, Zfp563, Zfp566,
Zfp574, Zfp575, Zfp592, Zfp597, Zfp60, Zfp607b, Zfp61, Zfp622, Zfp639, Zfp64, Zfp644, Zfp647, Zfp65, Zfp667, Zfp704, Zfp707, Zfp710, Zfp715, Zfp758, Zfp763, Zfp790, Zfp804a, Zfp808, Zfp819, Zfp82,
Zfp84, Zfp846, Zfp85, Zfp871, Zfp872, Zfp938, Zfp944, Zfp945, Zfp960, Zfp964, Zfp971, Zfp974, Zfp975, Zfp976, Zfp982, Zfp984, Zfp988, Zfp989, Zfp998, Zfr, Zfr2, Zfyve16, Zfyve9, Zgrf1, Zic5,
Zkscan8, Zmat2, Zmat5, Zmynd12, Zmynd15, Znfx1, Zng1, Znhit3, Znrf1, Znrf4, Zp3, Zranb1, Zranb2, Zswim2, Zwint, Zzef1, Zzz3
